# SLC5A1

Organism: Homo sapiens
Source: miEAA, NPInter mature

microRNAs (10):
- hsa-miR-105-3p
- hsa-miR-1184
- hsa-miR-134-5p
- hsa-miR-3118
- hsa-miR-3120-3p
- hsa-miR-3136-5p
- hsa-miR-455-3p
- hsa-miR-545-3p
- hsa-miR-607
- hsa-miR-892b
